Gene list: LATS1
Organism: Homo sapiens
Source: Harmonizome dataset PhosphoSitePlus Substrates of Kinases
Set type: kinase
Association: substrate-kinase associations from low-throughput or high-throughput phosphoproteomics data
Measurement: association by data aggregation
large tumor suppressor kinase 1. The protein encoded by this gene is a putative serine/threonine kinase that localizes to the mitotic apparatus and complexes with cell cycle controller CDC2 kinase in early mitosis. The protein is phosphorylated in a cell-cycle dependent manner, with late prophase phosphorylation remaining through metaphase. The N-terminal region of the protein binds CDC2 to form a complex showing reduced H1 histone kinase activity, indicating a role as a negative regulator of CDC2/cyclin A. In addition, the C-terminal kinase domain binds to its own N-terminal region, suggesting potential negative regulation through interference with complex formation via intramolecular binding. Biochemical and genetic data suggest a role as a tumor suppressor. This is supported by studies in knockout mice showing development of soft-tissue sarcomas, ovarian stromal cell tumors and a high sensitivity to carcinogenic treatments. Two protein-coding transcripts and one non-protein coding transcript have been found for this gene. [provided by RefSeq, Jul 2012] (NCBI Entrez Gene Database, 9113)
Link: http://www.ncbi.nlm.nih.gov/gene/9113

Genes (3):
- KIF23 (kinesin family member 23)
- LATS1 (large tumor suppressor kinase 1)
- YAP1 (Yes1 associated transcriptional regulator)
